# ESR2-21235772-MCF-7-HUMAN

Organism: Homo sapiens
Source: Harmonizome dataset ChEA Transcription Factor Binding Site Profiles
Set type: transcription factor binding site profile
Association: gene-transcription factor binding site profile associations from low-throughput or high-throughput transcription factor functional studies
Measurement: association by data aggregation

Genes (419):
ABAT, ABCC5, ABHD2, ABHD8, ABTB3, ACAD10, ACER3, ACOT4, ACOX3, ADGRE5, ADORA1, AFAP1L2, AGAP11, AGO2, AKAP1, AKR1C2, ANGPTL4, ANK3, ANKRD1, ANKRD13D, ANKRD23, ANKRD33, APMAP, ARHGEF16, ARID4B,
ARRB1, ARRDC2, ASPSCR1, ATG16L2, ATP1B1, ATP2C2, ATP6V0A4, ATP6V0E1, ATP6V1C2, ATXN1, B3GALT4, B4GALT1, BACE1, BAG1, BANP, BARD1, BASP1-AS1, BATF, BCAM, BCL2, BCL3, BCL9L, BDKRB2, BICDL2, BMF,
BMP7, C14orf132, C17orf58, C1orf122, C1orf21, C1orf216, C1QTNF6, C6orf141, CA12, CALCR, CALML5, CAMK2G, CAP2, CAPN5, CAPN8, CCDC74A, CCDC92, CCN5, CCNP, CCPG1, CD55, CD82, CD9, CDC34, CDH1,
CDH10, CDH3, CDK6, CEBPA, CELSR2, CEMIP, CFAP206, CGN, CHD9, CHPT1, CHSY1, CLCF1, CLDN23, CLDN9, CLMB, CMSS1, CNST, CREBRF, CRISPLD2, CROT, CSRNP1, CSRP1, CTNND2, CTSD, CYB5A,
CYP1A1, CYP1B1, CYSRT1, DCAF4, DCDC2, DDX21, DDX47, DENND2C, DENND2D, DEPTOR, DHRS2, DHRS3, DIO1, DIP2C, DLL1, DNAAF1, DNAAF19, DNAJB6, DOCK1, DOCK8, DOK7, DOP1B, DSCAM, EDC3, EDN1,
EFHD1, EFNA1, EFR3B, ELF3, ENC1, ENTPD3, ENTPD8, EPHA2, EPS15L1, ERC2, ESR2, FAM174B, FAM234B, FAXDC2, FCAR, FKBP4, FLNB, FLVCR2, FREM2, FUT4, FXR1, FXYD3, GAB2, GALNT16, GDF15,
GDPD3, GFRA1, GLA, GNA14, GPR37L1, GPRC5A, GPRC5C, GPSM1, GRAMD1A, GRB10, GREB1, GREB1L, GSTM3, GTF2IRD1, H19, HCAR1, HEG1, HES1, HEY1, HIPK2, HK1, HOMER2, HOXC13, HPDL, HS6ST2,
HSPA4, HSPB8, IER2, IER3, IFT122, IGDCC3, IGFBP4, IGFL1, IGSF9, IL17RB, INSIG2, IRF2BPL, IRS1, IRS2, ISG20, ITGA5, JAK2, JPH3, JUNB, KANK1, KCNK1, KCNMA1, KEAP1, KHDC4, KLF9,
KLHDC9, KRT13, KRT15, KYNU, LAMC1, LATS2, LCP1, LDHD, LMCD1, LOC145837, LOC284379, LRIG1, LRRC8D, MACF1, MAOA, MARCKS, MB, MB21D2, MBNL2, MBOAT1, MCCC2, METTL2A, MICB, MID1IP1, MIDEAS,
MIDN, MITF, MREG, MTCP1, MTRR, MX1, MYB, MYC, MYEOV, MYH9, MYPN, N4BP3, NANS, NAV2, NBEA, NBPF1, NDRG1, NFIC, NHS, NKD2, NOCT, NOP16, NOTCH3, NPAS3, NPNT,
NRIP1, NT5C2, NUAK1, OGFR, OPA3, OPRL1, OSBPL7, P2RY6, P3H4, PACSIN1, PALM, PARM1, PCSK6, PCTP, PDLIM1, PDZK1, PFKFB3, PHLDB1, PIAS3, PIAS4, PID1, PIGB, PIP4K2A, PITPNC1, PKIB,
PKNOX1, PLAAT3, PLAC1, PLCG2, PLEKHF1, PLEKHF2, PLEKHN1, PLOD2, PLPP3, PNPLA7, PODXL, PPFIBP2, PPL, PPP2R2C, PRKCD, PRKRIP1, PRPS1, PRRT2, PRXL2A, PSTPIP2, PTGER3, PTGES, PTP4A2, PTRH1, PVT1,
QSOX1, RAB15, RAB26, RAB37, RAB4B, RAD54B, RALGDS, RAPGEFL1, RASA3, RASEF, RCAN1, RET, RHOB, RHOBTB3, RHPN2, RIMS3, RIPK4, RNF170, RPL13, RPL23AP42, RTL10, RUSC2, S100P, S1PR3, SASH1,
SDCBP, SEC14L2, SELENOT, SEMA3B, SEMA3E, SEPTIN9, SERPINA3, SFXN2, SGK1, SGK3, SH3BP4, SHANK2, SHROOM2, SIDT2, SIGIRR, SIK1, SLC16A6, SLC19A1, SLC22A23, SLC29A1, SLC2A1, SLC2A10, SLC37A3, SLC7A5, SLC9A2,
SLCO2A1, SLITRK4, SMARCA2, SNX29, SOCS3, SOX13, SOX18, SOX3, SOX9, SPATS2, SPIRE2, SPTBN2, SQSTM1, SRPK1, ST3GAL1, STC2, SULT2B1, SVIL, SYBU, TAX1BP3, TCF12, TDRD1, TFAP2C, TFF1, TGFB2,
TGFBRAP1, TGM2, THBS1, TIA1, TIPARP, TLN2, TMEM63A, TMEM79, TNFRSF12A, TNIP1, TNS3, TOM1L2, TOP1, TPD52L1, TRAK1, TSC22D3, TUFT1, UBTD1, UGDH, UNKL, USP10, VAMP5, VASN, VAV2, VPS9D1,
VTCN1, VWF, WBP4, WFS1, WIPI1, WNT7B, WSB1, WWC3, WWP2, XBP1, ZBED4, ZCCHC8, ZCWPW1, ZNF217, ZNF365, ZNF385A, ZNF462, ZNF703, ZNF823

Study: PMID:21235772
